Organism: Homo sapiens
Source: ChEA3 tissue library, circulatory
Content: genes co-expressed with the factor in samples of this tissue

Co-expressed genes (300):
CYB5R5 RP3-449O17.1 SCART1 AC024560.3 STARD9 POLR1HASP WTIP ANKLE1 FAM47E ZNF445 GADL1 DPY19L2P2 STK33 AP000347.2 SZT2 MTRFR PCDHA4 CCDC125 CCDC30 RP11-33B1.1 RDH16 FGF13 ANKRD20A19P NXNL2 STAG3L5P
POU5F2 C4BPB TTC34 CAPS2 ZNF670-ZNF695 ERVW-1 SSBP2 KIAA0825 CTD-2554C21.2 GOLGA2P5 IGFL4 DELEC1 GALR1 SERPINA10 CARINH KIAA2012 SLC27A5 SPATA6L KANSL1L RP11-504P24.3 CROCCP3 ACSM2A UNC80 EPPIN KLF8
CCDC171 MYORG OLA1P3 ZNF154 ZNF529 TRAPPC3L AKR1B15 PLEKHM1P1 ZNF37BP PGBD2 UBN2 CAPS KLRD1 TMEM229B C2orf81 TPCN2 AMT RASEF TMC2 MAGI2 ZNF814 B3GAT1 TIGD1 ABHD12B VNN3P
ARID1B DNHD1 B4GALNT2 HSD17B2 SHPRH CPAMD8 GTF2IP20 HINFP RP11-308D16.2 ACOT11 RP11-646I6.3 CTD-2311M21.2 LRRTM2 ASB4 AC008072.1 ATP10B NPAP1 NOPCHAP1 BMS1P1 CDKL5 LINC02898 TRIM73 GLB1L3 C12orf76 TPH2
DDHD1 ZNF471 PPP5D1P ZC3H11D PPP2R2B RPAP2 GRIA1 MLYCD ZNF91 HTN1 MYCBPAP CYP46A1 UGT1A1 LHFPL5 RP11-453N18.1 DYNAP USP49 ADH4 ZDHHC15 GPR155 TAC4 ARHGAP26 GTF2IP7 NUDT16L2P EFCAB6
CLN5 CHP2 LASP1NB AP3B2 ZNF347 ZNF37A EFCAB13 RP11-455G16.1 LRCH3 KCNV1 AL023806.1 GARNL3 OPHN1 MUC20 APOL4 ACSM2B ZNF546 CCDC122 ZBTB37 CFAP69 ZNF233 SLC2A11 CCDC180 POU2F1 HELB
SLC71A3P CC2D2B PDE6A TCEANC2 CCDC200 SOX5 BEST3 C8orf34 ZNF774 MBD5 SACK1F F2RL3 AP002962.1 INO80D SLC13A4 KMT2C N4BP2L2 SULT1C5P SYT15 UNC13C CFLAR ZFP14 AC073333.1 HLA-L RP11-153M7.3
UTS2B CFL1P1 ZNF235 ZBTB25 NIBAN3 RP11-124L9.2 ASPA FAM241A MPPED2 SPATA6 TEX35 CCDC169 TMEM236 ZNF429 ZNF519 AGO3 ZNF439 ZNF875 TEX9 ATP9B RNPC3 ZNF506 RP11-9J18.1 EYS ZNF431
ADGB ZNF44 NPIPB5 EFHC1 SMG1 RGMA ADAM32 WDPCP PARP15 RP11-307A17.2 ZSCAN30 CYB5R4 BLOC1S6 WASH5P UBAP1L SFXN5 CCDC83 XRCC2 GALNT16 ADCY2 ZNF264 SOX6 LECT2 NPIPB4 ZNF280D
KCNB1 PHC3 BCAS3 RREB1 LPP KCNJ13 PCCA RP11-1023L17.1 RCOR3 ORC4 WHAMMP3 PLEKHA5 ZNF562 SHISA9 MGAT4C ZBTB44 ZNF141 ABO SYNE2 TPRXL HIPK3 ZNF780B TMEM45A SPDYE16 CYSLTR1
RBM33 INTU ZNF383 C4orf36 MIPOL1 C15orf40 FTO DIP2C-AS1 TUT4 PFN1P2 RABGAP1L MAK CCDC148 EFCAB5 ZNF680 HMBOX1 PRDM5 CREBZF C2CD3 CPN2 TLL2 FRK ECHDC2 GABPB2 SBSPON
CECR7 WFDC1 KPNA5 ZBTB20 CHRM5 TRMT9B GOLGA2P11 ZNF891 ANKRD10 NTRK3 EFCAB3 CFAP221 CATSPER2 SNX29P2 FAM228B XKR4 ARHGAP15 RP11-749H20.3 TTC7B CYP4F11 LCN15 BCO2 RGSL1 SHC4 HEYL

Transcription factor: L3MBTL1 (L3MBTL histone methyl-lysine binding protein 1)
